Organism: Homo sapiens
Source: Harmonizome
Gene-phenotype associations sourced from curated repositories, GWAS catalogues, animal models and the scientific literature

APOE (Apoe4(+) Phenotype)
SERPINA1 (Schistosomal Splenomegaly)
DES, FHL1, MYH7 (Scapuloperoneal Weakness)
PRRX1 (Maxillary Retroposition)
CACNA1H (Renin Decreased)
HSPG2, LIFR, NALCN (Pursed Lips; An abnormality of the appearance of the face caused by constant contraction of the lips leading to a puckered or pursed appearance. (Human Phenotype Ontology, HP_0000205))
COL3A1, RETREG1, KIF1A, NOTCH2, SCN9A, WNK1 (Foot Acroosteolysis)
MVK (Fluctuating Splenomegaly; Intermittently increased size of the spleen. (Human Phenotype Ontology, HP_0006268))
AQP1 (Colton-Null Phenotype)
ALPL, MESP2 (Vertebral Clefting; Schisis (cleft or cleavage) of vertebral bodies. (Human Phenotype Ontology, HP_0008428))
ABL1, KCNMA1, SMS, UNC80, WAC (Unilateral Ptosis)
STRA6 (Multilobulated Spleen)
PRRX1 (Mandibular Retroposition)
ACSF3 (Dicarboxylic Acidemia)
LMX1B (Triceps Aplasia; Absence of the triceps muscle. (Human Phenotype Ontology, HP_0009785))
FUT1 (Bombay Phenotype)
DSTYK, MLPH, MYO5A, RAB27A (Silver-Gray Hair; Hypopigmented hair that appears silver-gray. (Human Phenotype Ontology, HP_0002218))
DNASE1 (Voice Disturbance)
ACR, NLRP1, PRDX2, XK (Nipple Discharge)
MAPT, NLRP3, TNFRSF1A (Conjunctival Hyperemia)
TMEM94, MAPT, SCN4A (Diminished Movement)
GCK, HNF4A (Iatrogenic Hyperinsulinism)
APOE (Apoe2-Dunedin Phenotype)
FAAH, SLC6A4 (Rectal Sensation)
ACADL, ACADVL, CACNA1S, DMD, PYGM, RYR1 (Exercise-Induced Rhabdomyolysis; Rhabdomyolysis induced by exercise. (Human Phenotype Ontology, HP_0009045))
GM2A, HEXA (Gm2-Ganglioside Accumulation)
SH3BP2 (Mandibular Enlargement)
NF1 (Inguinal Freckling; The presence in the inguinal region (groin) of an increased number of freckles, small circular spots on the skin that are darker than the surrounding skin because of deposits of melanin. (Human Phenotype Ontology, HP_0030052))
APOE, BSG, NR1H4, NR1I2, PARP1 (Plaque, Atherosclerotic)
ADA2 (Urticarial Plaque)

Collection: DisGeNET Gene-Phenotype Associations
